microRNA set: positive regulation of hyaluronan biosynthetic process (GO:1900127)
Species: Homo sapiens
Database: miEAA, GO Annotations indirect mature

microRNAs (105):
- hsa-let-7a-5p
- hsa-let-7b-5p
- hsa-let-7c-5p
- hsa-let-7d-5p
- hsa-let-7e-5p
- hsa-let-7f-5p
- hsa-let-7g-5p
- hsa-let-7i-5p
- hsa-miR-106a-5p
- hsa-miR-106b-5p
- hsa-miR-1225-3p
- hsa-miR-1233-3p
- hsa-miR-1304-5p
- hsa-miR-138-5p
- hsa-miR-139-5p
- hsa-miR-143-3p
- hsa-miR-146a-5p
- hsa-miR-146b-3p
- hsa-miR-146b-5p
- hsa-miR-155-5p
- hsa-miR-15a-5p
- hsa-miR-16-5p
- hsa-miR-17-5p
- hsa-miR-1827
- hsa-miR-184
- hsa-miR-1909-3p
- hsa-miR-199a-5p
- hsa-miR-20a-5p
- hsa-miR-20b-5p
- hsa-miR-21-5p
- hsa-miR-223-5p
- hsa-miR-2467-5p
- hsa-miR-26b-5p
- hsa-miR-29b-3p
- hsa-miR-3122
- hsa-miR-3125
- hsa-miR-3153
- hsa-miR-3179
- hsa-miR-3188
- hsa-miR-3202
- hsa-miR-339-3p
- hsa-miR-34a-5p
- hsa-miR-363-5p
- hsa-miR-3689d
- hsa-miR-3916
- hsa-miR-3927-3p
- hsa-miR-3975
- hsa-miR-4433a-3p
- hsa-miR-4436a
- hsa-miR-4451
- hsa-miR-4458
- hsa-miR-4500
- hsa-miR-4533
- hsa-miR-4640-5p
- hsa-miR-4649-3p
- hsa-miR-4716-3p
- hsa-miR-4722-5p
- hsa-miR-4726-5p
- hsa-miR-4747-5p
- hsa-miR-4770
- hsa-miR-485-5p
- hsa-miR-488-3p
- hsa-miR-5000-3p
- hsa-miR-508-3p
- hsa-miR-5196-5p
- hsa-miR-519a-3p
- hsa-miR-519b-3p
- hsa-miR-519c-3p
- hsa-miR-519d-3p
- hsa-miR-526b-3p
- hsa-miR-5681a
- hsa-miR-6079
- hsa-miR-6088
- hsa-miR-6132
- hsa-miR-625-5p
- hsa-miR-665
- hsa-miR-6722-3p
- hsa-miR-6730-5p
- hsa-miR-6733-5p
- hsa-miR-6739-5p
- hsa-miR-6745
- hsa-miR-6758-5p
- hsa-miR-6765-5p
- hsa-miR-6794-5p
- hsa-miR-6807-5p
- hsa-miR-6808-5p
- hsa-miR-6831-5p
- hsa-miR-6832-5p
- hsa-miR-6836-5p
- hsa-miR-6840-3p
- hsa-miR-6851-5p
- hsa-miR-6856-5p
- hsa-miR-6859-5p
- hsa-miR-6880-5p
- hsa-miR-6884-5p
- hsa-miR-6893-5p
- hsa-miR-6894-5p
- hsa-miR-6895-5p
- hsa-miR-7847-3p
- hsa-miR-9-3p
- hsa-miR-9-5p
- hsa-miR-92a-3p
- hsa-miR-93-5p
- hsa-miR-940
- hsa-miR-98-5p
